Gene list: methyltransferase
Species: Homo sapiens
Database: Harmonizome dataset GeneRIF Biological Term Annotations
Set type: biological term
Association: gene-biological term associations from literature-supported statements describing functions of genes
Measurement: association by literature curation

Genes (238):
ABCB1, ABCB11, ABCC1, AKT1, ALDOA, ALKBH8, APC, AR, AS3MT, ASCL1, ASH2L, ASMT, ATAD2, AURKB, BANF1, BCL2L1, BHMT, BHMT2, BMI1, BRAF, BUD23, CALM1, CAMKMT, CARM1, CBX4,
CBX5, CD70, CD8A, CD8B, CDH1, CDKN2A, CHAF1B, CIAPIN1, CLDN11, CLGN, CLNS1A, CREBBP, CREM, CRTC2, CRY1, CSNK1A1, CUL4A, CUL4B, CXCL12, CXCR4, CXXC1, DIRAS3, DMAP1, DNMT1, DNMT3A,
DNMT3B, DNMT3L, DOT1L, DTL, DUSP4, ECE2, EED, EEF1AKMT3, EEF2KMT, EHMT2, ELAVL1, ESR1, ETFB, ETFBKMT, EZH2, FBXO11, FES, FGFR3, FOXO3, GAMT, GFI1, GLS2, GSTO1, GSTP1, H1-4,
H4C16, HCFC1, HDAC1, HDAC3, HDAC4, HDAC5, HDLBP, HEMK1, HEMK2, HEXA, HLA-DQA1, HLCS, HNRNPK, HSP90AA1, ICMT, ID4, IDH1, IDH2, IL24, ING2, ITPA, JMJD6, KAT2A, KDM1A, KDM4A,
KDM5C, KDM6A, KDM6B, KIR2DL4, KLF4, KMT2A, KMT2C, KMT2D, KMT5A, KMT5C, KRAS, LOXL1, MAGEA1, MAPK1, MAPK3, MECP2, MEN1, METTL21A, MGMT, MIR101-1, MIR1275, MIR152, MIR17, MIR21, MIR214,
MIR29A, MIR29B1, MIR29B2, MIR375, MLH1, MMP7, MMP9, MPO, MRM2, MRTFA, MSH2, MTHFR, MYBL2, MYC, NCOA3, NFKB2, NPM1, NQO1, NR0B2, NR1H4, NSD2, NSD3, NSUN2, NTMT1, NUTM1,
ORC1, PADI4, PAGR1, PAXIP1, PCMT1, PCNA, PEMT, PER1, PHF2, PHF8, PITX2, PML, POLR2A, POLRMT, POU5F1, PPARG, PPARGC1A, PRDM1, PRF1, PRMT1, PRMT3, PRMT5, PRMT6, PRMT7, PRMT8,
PTEN, PYGO2, RAF1, RAP1GAP, RARA, RB1, RBBP5, RBM15, RCC1, RELA, RELB, RFX5, RIOK1, RNMT, RORA, RPS10, RPS2, RUNX2, RUNX3, RUVBL2, SAFB, SETD1A, SETD1B, SETD2, SETD7,
SETDB1, SIN3A, SIRT1, SKI, SMAD7, SMARCC1, SMYD2, SMYD3, SNAI1, SOCS1, SPIN1, SRC, SUV39H1, TARBP1, TFAM, TFB1M, TFB2M, TGFB1, TGS1, TLE4, TLR9, TP53, TPMT, TRDMT1, TRMT61B,
TWIST1, TYW2, UHRF1, USF1, VCAM1, VCPKMT, VIM, WDR5, WDR77, WDR82, WRN, WTAP, ZNF224
